Organism: Rattus norvegicus
Source: Alliance of Genome Resources disease annotations
Evidence codes: IEA electronic annotation

Associated genes (10):
- Plk4 (polo-like kinase 4): marker via orthology, IEA based on PLK4 (Hsa)
- Xiap (X-linked inhibitor of apoptosis): marker via orthology, IEA based on XIAP (Hsa)
- Tp73 (tumor protein p73): marker via orthology, IEA based on TP73 (Hsa)
- Rictor (RPTOR independent companion of MTOR, complex 2): implicated via orthology, IEA based on RICTOR (Hsa)
- Cd44 (CD44 molecule): implicated via orthology, IEA based on CD44 (Hsa)
- Ebag9 (estrogen receptor binding site associated antigen 9): marker via orthology, IEA based on EBAG9 (Hsa)
- Slco1b2 (solute carrier organic anion transporter family member 1B2): marker via orthology, IEA based on SLCO1B3 (Hsa)
- Bsg (basigin): marker via orthology, IEA based on BSG (Hsa)
- Tnfrsf10b (TNF receptor superfamily member 10b): marker via orthology, IEA based on TNFRSF10A (Hsa)
- Bcar1 (BCAR1 scaffold protein, Cas family member): implicated via orthology, IEA based on BCAR1 (Hsa)

Further genes annotated to more specific terms (54):
Ubr5 Hsd17b1 Ccnd3 Ncoa4 Runx3 Cav1 Il18 Il13 Jup Brms1 Abcb1b Map2k4 Anxa1 Hif1a Kiss1 Mier3 Aurka Clu Ezh2 Met Kit Ntrk3 Vegfc Mmp13 Ccl5
Foxc1 Ager Inha Crkl Prkci Xrcc1 Cdkn2a Socs2 Akt1 Rad50 Tmbim6 Abcb1a Csnk1e Areg Hoxb7 Ar Anxa2 Wif1 Cdkn2b Socs1 Arpc2 Adgrb1 Pcna Dlg1 Fhit
Nefl Fgd1 Socs3 Adam28

Disease: breast ductal carcinoma
A breast carcinoma that derives from the lining of milk ducts.
Identifier: DOID:3007
Synonyms: BREAST DUCTAL ADENOCARCINOMA; ductal breast carcinoma; duct carcinoma
Parent terms: is a breast carcinoma; is a Ductal Carcinoma
Child terms with annotated genes: invasive ductal carcinoma (56)
